microRNA set: regulation of cellular response to X-ray (GO:2000683)
Species: Homo sapiens
Database: miEAA, GO Annotations indirect mature

microRNAs (7):
- hsa-miR-1-3p
- hsa-miR-10b-5p
- hsa-miR-132-3p
- hsa-miR-24-3p
- hsa-miR-27a-3p
- hsa-miR-29b-3p
- hsa-miR-92a-3p
